Relations of Homo sapiens FCGR3A in MSigDB transcription factor motif sets, through Pathway Commons

FCGR3A has its expression controlled by ETV4; ZIC1.